Organism: Homo sapiens
Source: Harmonizome dataset Pathway Commons Protein-Protein Interactions
Set type: interacting protein
Association: protein-protein associations from low-throughput or high-throughput protein-protein interaction data
Measurement: association by data aggregation

Genes (506):
AARS1, ABCF1, ABRAXAS2, ACACA, ACLY, ACOT13, ACTBL2, ACTN4, ACTR3, AFDN, AHNAK, AIMP2, AKR1C1, ALDH1B1, ALDOA, ALYREF, ANP32B, ANXA1, ANXA2, AP2A1, AP2A2, AP2B1, AP2M1, APOA1, APOA2,
APOA4, APOB, APOBEC3C, APOC2, APOC3, APOE, APP, ARAP1, ARF6, ARHGEF1, ARL2, ARPC3, ARPC4, ASAP1, ATF7IP, ATN1, ATP5F1A, ATP5F1B, ATP5F1C, ATP6V1B2, B3GALT6, B3GAT1, B3GAT2, B3GAT3, B4GALT7,
BABAM2, BAG2, BAG6, BMP1, BMP2K, BROX, BTK, BZW2, C1QBP, CACNA1A, CACYBP, CAD, CAND1, CAP1, CAPZA1, CAPZB, CBL, CBX3, CCN2, CCT2, CCT4, CCT5, CD2AP, CELF2, CFL1,
CKAP5, CLIC2, CLIC5, CLNS1A, CLPX, CLTB, CLTC, CNN2, CNOT1, COL13A1, COL4A3, COMT, COPB1, COPE, CORO1B, CORO1C, CPNE1, CPSF6, CPSF7, CSNK2A1, CSNK2B, CTSS, CTTN, DAB2, DARS1,
DDX1, DDX18, DDX47, DDX6, DHX15, DHX30, DIAPH1, DIMT1, DLD, DNAJB1, DNM2, DNM3, DYNC1H1, ECM1, ECPAS, EEF1B2, EEF2, EFTUD2, EIF2S3, EIF3B, EIF3F, EIF3K, EIF4A1, EIF4H, EIF5,
EIF5B, ELAVL1, EMG1, ENO1, EPB41, EPN1, EPS15, ERLIN2, ESYT1, ESYT2, EXT1, EXT2, FARSB, FAU, FBLN1, FBLN2, FBN1, FBXO6, FDFT1, FEN1, FERMT3, FGF2, FGF7, FGFBP1, FLNA,
FLNB, FLOT1, FLOT2, FN1, FSCN1, FUS, FYB1, G6PD, GAB1, GAB2, GALE, GAR1, GART, GDI2, GFI1B, GLCE, GLRX3, GLUD1, GMPS, GNAI3, GRB2, GRN, GSTK1, GSTO1, GTPBP4,
GXYLT1, H1-5, H2AC1, H2AZ2, H2BC11, H2BC12L, HADHA, HDAC1, HMGA1, HMGB1, HMGB2, HNRNPDL, HNRNPF, HNRNPH2, HNRNPK, HPSE, HPSE2, HS2ST1, HS3ST1, HS3ST2, HS3ST3A1, HS3ST3B1, HS3ST4, HS3ST5, HS3ST6,
HS6ST1, HS6ST2, HS6ST3, HSPA1B, HSPA5, IDI1, IGF2BP3, IGF2R, ILF3, ILK, IMPDH2, IPO4, IPO5, IQGAP1, ITGA2, ITGA4, ITGA5, ITGAV, ITGB1, KANK2, KARS1, KDR, KIDINS220, KPNA2, KPNB1,
KRT1, KRT10, KRT18, KRT2, KRT31, KRT33A, KRT36, KRT5, LAMA1, LASP1, LCP1, LCP2, LDHA, LDHB, LGALS1, LRBA, LRP1, LRP10, LRP12, LRP2, LRP8, LRRC59, LRRK1, LSM12, MACF1,
MAP4, MAPRE1, MCM2, MCM3, MCM6, MDH2, MDN1, MMP12, MMP13, MMP14, MMP15, MMP3, MPP1, MRPL13, MRPS23, MRPS28, MRPS34, MRPS6, MRTO4, MSN, MYH10, MYH9, MYL12B, MYL4, MYL6,
NAA15, NACA, NAPA, NAPG, NARS1, NAT10, NCBP1, NCKIPSD, NDST1, NDST2, NDST3, NDST4, NDUFA2, NDUFA5, NDUFA9, NDUFS3, NDUFV2, NECAP2, NHP2, NID1, NID2, NOP58, NPM1, NUCLEOLIN, NUP155,
NUP205, NUP210, OLA1, PA2G4, PAFAH1B2, PAICS, PCNA, PDAP1, PDCD10, PDCD5, PDGFA, PDGFB, PDHB, PDIA6, PDLIM5, PELP1, PFKL, PFKP, PGAM5, PGK1, PHB1, PHGDH, PI4KA, PICALM, PIK3R1,
PIK3R2, PKM, PLG, POLR1C, POLR2C, PPID, PPP1CA, PPP2CA, PPP2R1A, PRDX3, PRDX6, PRELP, PRKCB, PRMT1, PRMT5, PRPF19, PRPF4, PRPF40A, PRPS2, PSMA2, PSMA5, PSMA6, PSMB1, PSMB2, PSMB3,
PSMB5, PSMC6, PSMD11, PSMD13, PSMG1, PSMG2, PSTPIP2, PTGES3, PTPN11, PTPRA, PUF60, QARS, QKI, RAB10, RAB11B, RAB35, RAB5C, RAB7A, RAC1, RAE1, RALY, RAP1B, RAP2B, RBBP4, RBM12,
RCC1, RCC2, RNH1, RPA1, RPA2, RPL10A, RPL12, RPL13A, RPL14, RPL15, RPL21, RPL23A, RPL24, RPL27A, RPL28, RPL29, RPL31, RPL35, RPL36, RPL4, RPL5, RPL6, RPL7, RPL8, RPLP2,
RPN1, RPS10, RPS15, RPS16, RPS23, RPS24, RPS25, RPS26, RPS7, RSU1, RTCB, RTRAF, RUVBL2, SAR1A, SCRIB, SEC22B, SEC23B, SEC24C, SEC61B, SEPTIN2, SEPTIN9, SET, SF1, SF3A3, SF3B1,
SHC1, SIPA1, SKAP2, SLC25A1, SLC3A2, SMAP2, SMCHD1, SNAP23, SND1, SNRNP70, SNRPA, SNRPB, SNRPD3, SNRPE, SNU13, SPARC, SPTBN1, SRI, SRP14, SRSF1, SRSF3, SRSF9, SSB, SSBP1, ST13,
STIP1, STOM, STON2, STX4, STXBP3, SUB1, SUPT5H, SYNCRIP, TARS1, TCAP, TFAM, TFG, TFRC, TGM2, TK1, TKT, TLL1, TLL2, TLN1, TPM3, TPR, TRAP1, TTC9C, TTLL12, TTR,
TUBB4B, TUBB6, U2AF1, UBASH3B, UBE2L3, UBE2M, UBE2N, UBR4, USP15, USP39, VAPA, VASP, VCL, VPS26A, VPS28, VPS35, VWA1, XPO1, XRCC5, XRCC6, YBX1, YES1, YTHDF2, YWHAB, YWHAE,
YWHAG, YWHAH, YWHAQ, YWHAZ, ZW10, ZYX

Set: HSPG2
heparan sulfate proteoglycan 2. This gene encodes the perlecan protein, which consists of a core protein to which three long chains of glycosaminoglycans (heparan sulfate or chondroitin sulfate) are attached. The perlecan protein is a large multidomain proteoglycan that binds to and cross-links many extracellular matrix components and cell-surface molecules. It has been shown that this protein interacts with laminin, prolargin, collagen type IV, FGFBP1, FBLN2, FGF7 and transthyretin, etc., and it plays essential roles in multiple biological activities. Perlecan is a key component of the vascular extracellular matrix, where it helps to maintain the endothelial barrier function. It is a potent inhibitor of smooth muscle cell proliferation and is thus thought to help maintain vascular homeostasis. It can also promote growth factor (e.g., FGF2) activity and thus stimulate endothelial growth and re-generation. It is a major component of basement membranes, where it is involved in the stabilization of other molecules as well as being involved with glomerular permeability to macromolecules and cell adhesion. Mutations in this gene cause Schwartz-Jampel syndrome type 1, Silverman-Handmaker type of dyssegmental dysplasia, and tardive dyskinesia. Alternative splicing of this gene results in multiple transcript variants. [provided by RefSeq, May 2014] (NCBI Entrez Gene Database, 3339)
Link: http://www.ncbi.nlm.nih.gov/gene/3339
